Organism: Mus musculus
Source: Mouse Genome Informatics, Mammalian Phenotype annotations of single-gene genotypes

Genes whose perturbation gives this phenotype (1):
- Trim71 (tripartite motif-containing 71): Trim71<Gt(XA144)Byg>/Trim71<Gt(XA144)Byg> PMID:19098426

Phenotype: absent lateral ventricles
absence of the cavity in each of the cerebral hemispheres derived from the cavity of the embryonic neural tube; lateral ventricles are separated from each other by the septum pellucidum, and each communicates with the third ventricle by the foramen of Monro, through which also the choroid plexuses of the lateral ventricles become continuous with that of the third ventricle
Identifier: MP:0012680
Synonyms: absent ventricle of cerebral hemisphere; absent ventriculus lateralis
Parent terms: is a abnormal lateral ventricle morphology
